Organism: Gallus gallus
Source: miEAA, miRBase Seed family mature

microRNAs (1):
gga-miR-1574-3p

microRNA set: CAGGAGG
